Organism: Homo sapiens
Source: Alliance of Genome Resources disease annotations
Evidence codes: IAGP association of genotype and phenotype

Associated genes (1):
- DNM1 (dynamin 1): implicated, IAGP

Disease: developmental and epileptic encephalopathy 31B
A developmental and epileptic encephalopathy characterized by early-onset epilepsy, generalized muscular hypotonia, visual impairment, and severe neurodevelopmental delay that has material basis in homozygous mutation in the DNM1 gene on chromosome 9q34.
Identifier: DOID:0070376
Synonyms: DEE31B; developmental and epileptic encephalopathy 31B, autosomal recessive
Parent terms: is a autosomal recessive disease; is a developmental and epileptic encephalopathy
